Organism: Homo sapiens
Source: ChEA3 tissue library, heart
Content: genes co-expressed with the factor in samples of this tissue

Co-expressed genes (300):
TTC9C AKAP10 DHX8 DUSP11 TSR1 STAU1 ZNF263 USP7 DDX42 WDR20 RNF4 DDX31 N4BP1 GMPR2 DDX47 FAF2 BFAR OXSR1 VHL USP32 SDAD1 SRP54 DDX27 PIP5K1A PLAA
ZFYVE1 AIRIM TYW1 GTF2B HPS4 RCOR1 RAB2B YME1L1 ATG13 NSUN2 DCAF17 DIDO1 OSBP QSOX2 ETF1 AREL1 POLR3C LPIN2 PPP4R3A ZNF561 ZW10 GART NIPA2 SLC37A3 CDC23
ZBED4 KIF3B BAG5 E2F3 TMEM184C RARS2 KATNA1 GLG1 VRK3 RNF111 TNPO2 ZKSCAN5 NOL8 SLC71A1 FBXO7 SEC23IP AP2B1 ISG20L2 ACACA LTA4H SEC24A SS18 ZBTB2 VPS41 COA7
TTC17 RNF34 NUP188 ZNF329 VIPAS39 TRAF3 POLR2D TGDS EFTUD2 TENT4A PTRH2 ERCC3 DNAJC14 SMG8 TCP11L1 MTMR2 IP6K1 NIP7 POLR1B MED14 MED1 STT3A ZSCAN29 PWWP2A CLINT1
DDX55 PHF20 NSUN4 ZFR TLK1 EXOSC2 CSRNP2 ANAPC5 SEC24C UBP1 RRP1B XPO7 TIMM10B PPP1R10 CDK13 SEC31A XRN2 SACM1L MED20 NUP98 UBIAD1 PRORP FKBP15 PRRC1 SENP2
MMS19 SEC16A PPP4R1 TRIM37 DDX20 QRICH1 GOLPH3 WTAP UTP14C WDR75 NOC3L C11orf58 ACTL6A MED26 XRCC6 DDX50 SERTAD2 PISD WDCP CLP1 NARS1 NECAP1 NOP2 FAM120B WDR43
ENTPD5 EEF1B2 NAPB ZFYVE9 CYFIP1 XPO6 UTP25 ZNHIT6 APTX DDX18 UTP14A ZKSCAN4 PRR3 WWC2 PSMD5 ZSCAN25 WDR19 TTC27 CNN3 PHAX ZDHHC6 CCDC6 IST1 ZNF691 SMG6
IFT57 LARS1 FBXO34 BAZ1B COPB1 SF3A3 VPS4B URI1 PPP3R1 ATXN7L1 CLSTN1 ZC3H7A RNF170 CHD8 ALG2 CDC42SE1 ZDHHC5 SNX5 ETV3 DCAF1 CEP164 TCTN3 MSL1 IARS1 COPG1
USP14 ZNF146 NAGA RBBP5 WIPF2 NCBP2 CWC25 GAREM2 CEMIP2 RMND1 ZSCAN22 MAP3K7 BCL10 SNX12 AP3B1 SUPT6H KCTD7 POLR2B ZBTB24 PIGG BRD8 BTD KIAA0753 TBC1D5 SPIDR
DPAGT1 MTMR12 LMBR1L RNF216P1 FAM193A ZNF324 HEATR6 ZSCAN21 SNIP1 YTHDC1 TM9SF4 ZBTB49 BUD13 NT5C2 FNBP1 FBXL12 BRD2 DCAF7 YTHDF1 TMEM181 YARS2 ASXL1 TBC1D20 MFAP1 FBXO33
DCAF13 POP1 NOL6 EIF5 TMBIM6 HARS1 ZNF740 DCTN5 CRNKL1 SLC25A44 EXOC1 GANAB RNF216 ZNF623 POGK TNKS2 TAF2 TIGD6 DCTD KANSL2 C1orf174 SMG9 M6PR XPNPEP1 ULK2
DDX52 GON4L NOLC1 SLC30A6 MEX3C WDR48 TMEM39A APP GEMIN4 UBE2Z SLC31A1 NSF APPL2 ICE1 TULP3 POM121C LUZP1 ZBTB5 SENP5 VIRMA ENOPH1 CRKL HMGXB3 FIG4 LTV1

Transcription factor: ZNF317 (zinc finger protein 317)
